GO term: response to nitrogen dioxide
Species: Arabidopsis thaliana
Database: Gene Ontology annotations
Description: Any process that results in a change in state or activity of a cell or an organism (in terms of movement, secretion, enzyme production, gene expression, etc.) as a result of a nitrogen dioxide (NO2) stimulus.
Identifier: GO:0035713
Synonyms: response to NO2
Parent terms: is a response to nitrogen compound; is a response to oxygen-containing compound
Aspect: biological process
Evidence codes: IEP expression pattern

Genes annotated directly (2):
- AT2G37030 (SAUR-like auxin-responsive protein family): involved in, IEP PMID:38958765
- SAUR68 (SAUR-like auxin-responsive protein family): involved in, IEP PMID:38958765
